Gm12659
Mus musculus, miEAA, NPInter mature

microRNAs (5):
mmu-miR-7002-3p, mmu-miR-326-3p, mmu-miR-218-5p, mmu-miR-5129-3p, mmu-miR-486a-5p
